Transcription factor: EGR1 (early growth response 1) (part 2 of 2)
Species: Homo sapiens
Database: TFLink, small-scale evidence

Targets, continued:
- VEGFA (vascular endothelial growth factor A): chromatin immunoprecipitation assay, electrophoretic mobility shift assay, inferred by curator [GTRD, HTRI, ORegAnno, PAZAR, ReMap, TRED, TRRD_via_DoRothEA, TRRUST]; PMID 20489156, 29126285, 11752324, 26578589, 9049304, 15517885 and 5 more
- NUDT6 (nudix hydrolase 6): chromatin immunoprecipitation assay, inferred by curator [GTRD, ReMap, TRED]; PMID 29126285, 27924024, 17202159
- TNFSF10 (TNF superfamily member 10): inferred by curator [TRRUST]; PMID 29087512, 17932312
- SOS1 (SOS Ras/Rac guanine nucleotide exchange factor 1): chromatin immunoprecipitation assay, inferred by curator [GTRD, ORegAnno, PAZAR, ReMap, TRED]; PMID 29126285, 26578589, 18971253, 27924024, 17202159
- TFPI2 (tissue factor pathway inhibitor 2): chromatin immunoprecipitation assay, inferred by curator [GTRD, ReMap, TRED, TRRUST]; PMID 29126285, 12757776, 27924024, 17202159, 29087512
- CDK5 (cyclin dependent kinase 5): chromatin immunoprecipitation assay, inferred by curator [GTRD, ORegAnno, PAZAR, ReMap, TRED]; PMID 29126285, 26578589, 18971253, 27924024, 17202159
- STIM1 (stromal interaction molecule 1): chromatin immunoprecipitation assay, inferred by curator [GTRD, ORegAnno, PAZAR, TRRUST]; PMID 26578589, 20123987, 18971253, 27924024, 29087512
- TIMP3 (TIMP metallopeptidase inhibitor 3): chromatin immunoprecipitation assay, inferred by curator [ORegAnno, PAZAR, ReMap, TRED]; PMID 29126285, 17202159, 18971253, 26578589
- ATF3 (activating transcription factor 3): chromatin immunoprecipitation assay, electrophoretic mobility shift assay, inferred by curator [FANTOM4_via_DoRothEA, GTRD, HTRI, ORegAnno, PAZAR, TRRUST]; PMID 16489044, 26578589, 16079301, 20211142, 18971253, 27924024 and 3 more
- LHB (luteinizing hormone subunit beta): chromatin immunoprecipitation assay, inferred by curator [GTRD, ORegAnno, PAZAR, ReMap, TFactS_via_DoRothea, TRED, TRRUST]; PMID 29126285, 10319325, 26578589, 22761861, 19106114, 18971253 and 3 more
- KLK3 (kallikrein related peptidase 3): inferred by curator [TRRUST]; PMID 15517885, 29087512
- FASLG (Fas ligand): chromatin immunoprecipitation assay, inferred by curator [GTRD, ORegAnno, PAZAR, ReMap, TRRUST]; PMID 29126285, 26578589, 18971253, 27924024, 29087512, 14563113
- FLT1 (fms related receptor tyrosine kinase 1): chromatin immunoprecipitation assay, electrophoretic mobility shift assay, inferred by curator [HTRI, ORegAnno, PAZAR, ReMap, TRED, TRRUST]; PMID 10828020, 29126285, 26578589, 18971253, 17202159, 29087512 and 1 more
- DUSP4 (dual specificity phosphatase 4): chromatin immunoprecipitation assay, inferred by curator [GTRD, ReMap, TRED]; PMID 29126285, 27924024, 17202159
- SOX18 (SRY-box transcription factor 18): chromatin immunoprecipitation assay, inferred by curator [GTRD, ReMap, TRRUST]; PMID 29087512, 20054233, 29126285, 27924024
- PSEN2 (presenilin 2): chromatin immunoprecipitation assay, inferred by curator [GTRD, ORegAnno, PAZAR, TRED, TRRUST]; PMID 14585504, 26578589, 18971253, 27924024, 17202159, 29087512
- CCKBR (cholecystokinin B receptor): chromatin immunoprecipitation assay, inferred by curator [GTRD, TRED]; PMID 27924024, 17202159
- WNT4 (Wnt family member 4): chromatin immunoprecipitation assay, electrophoretic mobility shift assay, inferred by curator [GTRD, HTRI, ORegAnno, PAZAR, TRRUST]; PMID 26578589, 18281035, 21436631, 18971253, 27924024, 29087512 and 1 more
- FN1 (fibronectin 1): chromatin immunoprecipitation assay, electrophoretic mobility shift assay, inferred by curator [GTRD, HTRI, ORegAnno, PAZAR, TFactS_via_DoRothea, TRED, TRRUST]; PMID 10783396, 9933644, 26578589, 15608673, 22761861, 18971253 and 4 more
- IL2RB (interleukin 2 receptor subunit beta): chromatin immunoprecipitation assay, inferred by curator [GTRD, TRED, TRRUST]; PMID 17202159, 29087512, 27924024, 9199305
- AKR1B1 (aldo-keto reductase family 1 member B): chromatin immunoprecipitation assay, inferred by curator [GTRD, ORegAnno, PAZAR, ReMap, TRED, TRRUST]; PMID 29126285, 26578589, 12890669, 18971253, 27924024, 17202159 and 1 more
- HPSE (heparanase): chromatin immunoprecipitation assay, inferred by curator [GTRD, TRRUST]; PMID 20403028, 16007175, 27924024, 15709168, 29087512, 17656651
- ABCA2 (ATP binding cassette subfamily A member 2): chromatin immunoprecipitation assay, inferred by curator [GTRD, ORegAnno, PAZAR, ReMap, TRED]; PMID 29126285, 26578589, 18971253, 27924024, 17202159
- STMN1 (stathmin 1): chromatin immunoprecipitation assay, inferred by curator [GTRD, ORegAnno, PAZAR, ReMap, TRRUST]; PMID 29126285, 19786090, 26578589, 18971253, 27924024, 29087512
- EPX (eosinophil peroxidase): inferred by curator [ORegAnno, PAZAR, TRED]; PMID 17202159, 18971253, 26578589
- TP53 (tumor protein p53): chromatin immunoprecipitation assay, inferred by curator [GTRD, ReMap, TRED, TRRUST]; PMID 29126285, 16990849, 9242687, 27924024, 17202159, 29087512
- WT1 (WT1 transcription factor): chromatin immunoprecipitation assay, inferred by curator [GTRD, ORegAnno, PAZAR, ReMap, TRED]; PMID 29126285, 26578589, 18971253, 27924024, 17202159
- HIF1A (hypoxia inducible factor 1 subunit alpha): chromatin immunoprecipitation assay, inferred by curator [GTRD, HTRI, ReMap, TRRUST]; PMID 29126285, 18506761, 27924024, 29087512, 22900683
- ATP2A2 (ATPase sarcoplasmic/endoplasmic reticulum Ca2+ transporting 2): chromatin immunoprecipitation assay, inferred by curator [GTRD, ORegAnno, PAZAR, TRED]; PMID 17202159, 18971253, 27924024, 26578589
- FAS (Fas cell surface death receptor): chromatin immunoprecipitation assay, inferred by curator [GTRD, TFactS_via_DoRothea, TRED, TRRUST]; PMID 9300687, 22761861, 27924024, 17202159, 29087512
- SLC9A3 (solute carrier family 9 member A3): chromatin immunoprecipitation assay, electrophoretic mobility shift assay, inferred by curator [GTRD, HTRI, ORegAnno, PAZAR, ReMap, TRRUST]; PMID 29126285, 16464174, 26578589, 18971253, 27924024, 29087512 and 1 more
- CDK5R1 (cyclin dependent kinase 5 regulatory subunit 1): chromatin immunoprecipitation assay, inferred by curator [GTRD, ORegAnno, PAZAR, ReMap, TRRUST]; PMID 15289351, 29126285, 26578589, 18971253, 27924024, 29087512
- ACE (angiotensin I converting enzyme): chromatin immunoprecipitation assay, inferred by curator [GTRD, ORegAnno, PAZAR, ReMap, TFactS_via_DoRothea, TRED, TRRUST]; PMID 29126285, 26578589, 14679188, 22761861, 18971253, 27924024 and 3 more
- PCSK2 (proprotein convertase subtilisin/kexin type 2): chromatin immunoprecipitation assay, inferred by curator [GTRD, ORegAnno, PAZAR, TRED, TRRUST]; PMID 9359835, 26578589, 18971253, 27924024, 17202159, 29087512
- EAPP (E2F associated phosphoprotein): chromatin immunoprecipitation assay, electrophoretic mobility shift assay, inferred by curator [GTRD, HTRI, ReMap, TRRUST]; PMID 29126285, 27924024, 29087512, 22900683, 18588995
- SYN1 (synapsin I): chromatin immunoprecipitation assay, inferred by curator [GTRD, ORegAnno, PAZAR, ReMap, TRED, TRRUST]; PMID 29126285, 26578589, 18971253, 27924024, 8195167, 17202159 and 1 more
- PLAU (plasminogen activator, urokinase): chromatin immunoprecipitation assay, inferred by curator [GTRD, ORegAnno, PAZAR, ReMap, TRED, TRRUST]; PMID 29126285, 21283769, 26578589, 18971253, 27924024, 17202159 and 1 more
- TH (tyrosine hydroxylase): inferred by curator [ORegAnno, PAZAR, TRRUST]; PMID 20124442, 29087512, 18971253, 26578589
- PTEN (phosphatase and tensin homolog): chromatin immunoprecipitation assay, inferred by curator [GTRD, ReMap, TRED, TRRUST]; PMID 29126285, 20514024, 20959484, 27924024, 17202159, 29087512 and 1 more
- CCND2 (cyclin D2): chromatin immunoprecipitation assay, inferred by curator [GTRD, ReMap, TRRUST]; PMID 20590664, 29087512, 29126285, 27924024
- PTP4A1 (protein tyrosine phosphatase 4A1): chromatin immunoprecipitation assay, inferred by curator [GTRD, ORegAnno, PAZAR, TFactS_via_DoRothea, TRED, TRRUST]; PMID 9988683, 26578589, 22761861, 18971253, 27924024, 17202159 and 1 more
- HSD11B2 (hydroxysteroid 11-beta dehydrogenase 2): chromatin immunoprecipitation assay, inferred by curator [GTRD, ORegAnno, PAZAR, ReMap, TRED, TRRUST]; PMID 29126285, 26578589, 15659537, 18971253, 27924024, 17202159 and 1 more
- FOSL1 (FOS like 1, AP-1 transcription factor subunit): chromatin immunoprecipitation assay, inferred by curator [FANTOM4_via_DoRothEA, GTRD, ORegAnno, PAZAR, ReMap]; PMID 29126285, 26578589, 20211142, 18971253, 27924024, 13679379
- TGFBR2 (transforming growth factor beta receptor 2): chromatin immunoprecipitation assay, inferred by curator [GTRD, ReMap, TRED, TRRUST]; PMID 29126285, 27924024, 17202159, 29087512, 10982796
- CYP2B6 (cytochrome P450 family 2 subfamily B member 6): chromatin immunoprecipitation assay, inferred by curator [GTRD, ORegAnno, PAZAR, TRRUST]; PMID 18303024, 26578589, 18971253, 27924024, 29087512
- RAD51 (RAD51 recombinase): chromatin immunoprecipitation assay, inferred by curator [GTRD, ReMap, TFactS_via_DoRothea]; PMID 22761861, 16398215, 29126285, 27924024
- TP73 (tumor protein p73): chromatin immunoprecipitation assay, inferred by curator [GTRD, HTRI, ORegAnno, PAZAR, ReMap, TRED, TRRUST]; PMID 29126285, 16990849, 17822668, 26578589, 18971253, 27924024 and 3 more
- FAP (fibroblast activation protein alpha): inferred by curator [TRRUST]; PMID 29087512, 20515787
- GCG (glucagon): inferred by curator [TRED]; PMID 17202159
- CCND1 (cyclin D1): chromatin immunoprecipitation assay, electrophoretic mobility shift assay, inferred by curator [GTRD, HTRI, ORegAnno, PAZAR, ReMap, TRED, TRRUST]; PMID 29126285, 11502738, 26578589, 20590664, 18971253, 27924024 and 3 more
- NAB2 (NGFI-A binding protein 2): chromatin immunoprecipitation assay, electrophoretic mobility shift assay, inferred by curator [FANTOM4_via_DoRothEA, GTRD, HTRI, ORegAnno, PAZAR, ReMap, TRRUST]; PMID 20506119, 29126285, 26578589, 20211142, 18971253, 16260776 and 3 more
- ALOX5 (arachidonate 5-lipoxygenase): chromatin immunoprecipitation assay, electrophoretic mobility shift assay, inferred by curator [GTRD, HTRI, ORegAnno, PAZAR, ReMap, TRED, TRRUST]; PMID 9062372, 29126285, 26578589, 10436859, 15517885, 18971253 and 4 more
- PECAM1 (platelet and endothelial cell adhesion molecule 1): inferred by curator [TRED]; PMID 17202159
- THBS1 (thrombospondin 1): chromatin immunoprecipitation assay, inferred by curator [GTRD, ORegAnno, PAZAR, ReMap, TRED]; PMID 29126285, 26578589, 18971253, 27924024, 17202159
- SLC5A5 (solute carrier family 5 member 5): chromatin immunoprecipitation assay, inferred by curator [GTRD, ORegAnno, PAZAR, TRED]; PMID 17202159, 18971253, 27924024, 26578589
- CD28 (CD28 molecule): inferred by curator [TRED, TRRUST]; PMID 10510368, 17202159, 29087512
- COL2A1 (collagen type II alpha 1 chain): chromatin immunoprecipitation assay, inferred by curator [GTRD, ORegAnno, PAZAR, ReMap, TFactS_via_DoRothea, TRED]; PMID 29126285, 12637574, 26578589, 22761861, 18971253, 27924024 and 1 more
- TIMP1 (TIMP metallopeptidase inhibitor 1): chromatin immunoprecipitation assay, inferred by curator [GTRD, ReMap, TRED]; PMID 29126285, 27924024, 17202159
- IMPDH2 (inosine monophosphate dehydrogenase 2): chromatin immunoprecipitation assay, inferred by curator [GTRD, ORegAnno, PAZAR, ReMap, TRED, TRRUST]; PMID 29126285, 26578589, 18971253, 27924024, 17202159, 29087512 and 1 more
- TGFB1 (transforming growth factor beta 1): chromatin immunoprecipitation assay, inferred by curator [GTRD, ORegAnno, PAZAR, ReMap, TRED]; PMID 29126285, 26578589, 18971253, 27924024, 17202159
- CACNA1H (calcium voltage-gated channel subunit alpha1 H): chromatin immunoprecipitation assay, inferred by curator [GTRD, ORegAnno, PAZAR, ReMap, TRRUST]; PMID 29126285, 26578589, 18971253, 27924024, 29087512, 22431737
- TNF (tumor necrosis factor): chromatin immunoprecipitation assay, inferred by curator [GTRD, ORegAnno, PAZAR, ReMap, TFactS_via_DoRothea, TRED, TRRUST]; PMID 29126285, 12560487, 26578589, 22761861, 14767560, 18971253 and 4 more
- CNTN1 (contactin 1): inferred by curator [TRED]; PMID 17202159
- AR (androgen receptor): chromatin immunoprecipitation assay, inferred by curator [GTRD, ORegAnno, PAZAR, ReMap, TRED, TRRUST]; PMID 29126285, 26578589, 15517885, 18971253, 27924024, 17202159 and 1 more
- FGF13 (fibroblast growth factor 13): chromatin immunoprecipitation assay, inferred by curator [GTRD, ORegAnno, PAZAR, TRED]; PMID 17202159, 18971253, 27924024, 26578589
- CXCL8 (C-X-C motif chemokine ligand 8): inferred by curator [TRRUST]; PMID 15517885, 29087512, 19837667
- TCF4 (transcription factor 4): chromatin immunoprecipitation assay, inferred by curator [GTRD, ORegAnno, PAZAR, TFactS_via_DoRothea, TRRUST]; PMID 18798221, 26578589, 22761861, 18971253, 27924024, 29087512
- CAT (catalase): chromatin immunoprecipitation assay, inferred by curator [ORegAnno, PAZAR, ReMap, TFactS_via_DoRothea, TRED]; PMID 11479230, 29126285, 26578589, 22761861, 18971253, 17202159
- FGFR3 (fibroblast growth factor receptor 3): chromatin immunoprecipitation assay, inferred by curator [GTRD, ORegAnno, PAZAR, ReMap, TRED]; PMID 29126285, 26578589, 18971253, 27924024, 17202159
- RET (ret proto-oncogene): chromatin immunoprecipitation assay, inferred by curator [ORegAnno, PAZAR, ReMap, TRED]; PMID 29126285, 17202159, 18971253, 26578589
- FCER2 (Fc epsilon receptor II): inferred by curator [ORegAnno, PAZAR, TFactS_via_DoRothea, TRED, TRRUST]; PMID 26578589, 9300687, 22761861, 18971253, 17202159, 29087512
- THPO (thrombopoietin): chromatin immunoprecipitation assay, inferred by curator [GTRD, TRED]; PMID 27924024, 17202159
- GDF15 (growth differentiation factor 15): chromatin immunoprecipitation assay, inferred by curator [GTRD, ORegAnno, PAZAR, ReMap, TRED, TRRUST]; PMID 29126285, 14662774, 26578589, 17715378, 18971253, 27924024 and 2 more
- PTGS2 (prostaglandin-endoperoxide synthase 2): chromatin immunoprecipitation assay, inferred by curator [GTRD, ORegAnno, PAZAR, TRRUST]; PMID 26578589, 15517885, 18971253, 27924024, 29087512
- BCAR1 (BCAR1 scaffold protein, Cas family member): chromatin immunoprecipitation assay, inferred by curator [GTRD, ORegAnno, PAZAR, TRRUST]; PMID 26578589, 18971253, 27924024, 22431919, 29087512
